Gene list: MP_INCREASED_HEMOGLOBIN_CONTENT
Species: Mus musculus
Database: MSigDB 2026.2.Mm, Mammalian Phenotype Ontology
Description: increase in the total hemoglobin content in the circulating blood
Exact source: MP:0005564

Members (117):
- Stau2 (staufen double-stranded RNA binding protein 2)
- Ttc12 (tetratricopeptide repeat domain 12)
- Crlf3 (cytokine receptor-like factor 3)
- Pde4dip (phosphodiesterase 4D interacting protein (myomegalin))
- Stk16 (serine/threonine kinase 16)
- Rnf123 (ring finger protein 123)
- Hmgb3 (high mobility group box 3)
- Dock6 (dedicator of cytokinesis 6)
- Pik3cb (phosphatidylinositol-4,5-bisphosphate 3-kinase catalytic subunit beta)
- Tppp (tubulin polymerization promoting protein)
- Cldn13 (claudin 13)
- Ydjc (YdjC homolog (bacterial))
- Cfb (complement factor B)
- Phkg2 (phosphorylase kinase, gamma 2 (testis))
- Mindy1 (MINDY lysine 48 deubiquitinase 1)
- Vwf (Von Willebrand factor)
- Bpgm (2,3-bisphosphoglycerate mutase)
- Marchf2 (membrane associated ring-CH-type finger 2)
- Trp53bp2 (transformation related protein 53 binding protein 2)
- Gtpbp10 (GTP-binding protein 10 (putative))
- Gpalpp1 (GPALPP motifs containing 1)
- Elmod1 (ELMO/CED-12 domain containing 1)
- Lmod3 (leiomodin 3 (fetal))
- Ahrr (aryl-hydrocarbon receptor repressor)
- Il24 (interleukin 24)
- Nsf (N-ethylmaleimide sensitive fusion protein)
- Lrfn2 (leucine rich repeat and fibronectin type III domain containing 2)
- Zfp641 (zinc finger protein 641)
- Slc4a10 (solute carrier family 4, sodium bicarbonate cotransporter-like, member 10)
- Smarcal1 (SNF2 related chromatin remodeling ATPase like 1)
- Slc30a8 (solute carrier family 30 (zinc transporter), member 8)
- Bmp6 (bone morphogenetic protein 6)
- Atl2 (atlastin GTPase 2)
- Zfp276 (zinc finger protein (C2H2 type) 276)
- Cav1 (caveolin 1, caveolae protein)
- Mzb1 (marginal zone B and B1 cell-specific protein 1)
- Arhgef1 (Rho guanine nucleotide exchange factor 1)
- Ltbp1 (latent transforming growth factor beta binding protein 1)
- Kcnh3 (potassium voltage-gated channel, subfamily H (eag-related), member 3)
- Bag1 (BCL2-associated athanogene 1)
- Cops4 (COP9 signalosome subunit 4)
- Fes (Fes proto-oncogene, tyrosine kinase)
- Fpr3 (formyl peptide receptor 3)
- Rft1 (RFT1 homolog)
- Agtr1a (angiotensin II receptor, type 1a)
- Lepr (leptin receptor)
- Krt32 (keratin 32)
- Runx1 (runt related transcription factor 1)
- Angel1 (angel homolog 1)
- Nfe2l2 (nuclear factor, erythroid derived 2, like 2)
- Myh1 (myosin, heavy polypeptide 1, skeletal muscle, adult)
- Kit (Kit proto-oncogene receptor tyrosine kinase)
- Fam221a (family with sequence similarity 221, member A)
- Dhps (deoxyhypusine synthase)
- Epor (erythropoietin receptor)
- Npr3 (natriuretic peptide receptor 3)
- Kctd11 (potassium channel tetramerisation domain containing 11)
- Fkbp10 (FK506 binding protein 10)
- Mybbp1a (MYB binding protein (P160) 1a)
- Macrod2 (mono-ADP ribosylhydrolase 2)
- Jup (junction plakoglobin)
- Egln1 (egl-9 family hypoxia-inducible factor 1)
- Mb (myoglobin)
- Tmcc2 (transmembrane and coiled-coil domains 2)
- Elmod2 (ELMO/CED-12 domain containing 2)
- Ccdc183 (coiled-coil domain containing 183)
- Espn (espin)
- C1ql4 (complement component 1, q subcomponent-like 4)
- Rab11fip2 (RAB11 family interacting protein 2 (class I))
- Cyb561 (cytochrome b-561)
- Mrpl3 (mitochondrial ribosomal protein L3)
- Vegfb (vascular endothelial growth factor B)
- Hjv (hemojuvelin BMP co-receptor)
- Rabggta (Rab geranylgeranyl transferase, a subunit)
- Nr0b1 (nuclear receptor subfamily 0, group B, member 1)
- Ubl7 (ubiquitin-like 7 (bone marrow stromal cell-derived))
- Daam2 (dishevelled associated activator of morphogenesis 2)
- Gpnmb (glycoprotein (transmembrane) nmb)
- Dock10 (dedicator of cytokinesis 10)
- Rnf43 (ring finger protein 43)
- Ptpn2 (protein tyrosine phosphatase, non-receptor type 2)
- Krt17 (keratin 17)
- Idh2 (isocitrate dehydrogenase 2 (NADP+), mitochondrial)
- Tfr2 (transferrin receptor 2)
- Ap4e1 (adaptor-related protein complex AP-4, epsilon 1)
- Svep1 (sushi, von Willebrand factor type A, EGF and pentraxin domain containing 1)
- Rxfp2 (relaxin/insulin-like family peptide receptor 2)
- Zfp689 (zinc finger protein 689)
- Vhl (von Hippel-Lindau tumor suppressor)
- Wdr45 (WD repeat domain 45)
- Adcy3 (adenylate cyclase 3)
- Clpp (caseinolytic mitochondrial matrix peptidase proteolytic subunit)
- 4930444P10Rik (RIKEN cDNA 4930444P10 gene)
- Pdgfrl (platelet-derived growth factor receptor-like)
- Hpse (heparanase)
- Dkk3 (dickkopf WNT signaling pathway inhibitor 3)
- Tmem72 (transmembrane protein 72)
- Ubac1 (ubiquitin associated domain containing 1)
- Gprc6a (G protein-coupled receptor, family C, group 6, member A)
- Pkn1 (protein kinase N1)
- Asb10 (ankyrin repeat and SOCS box-containing 10)
- Prom2 (prominin 2)
- Nptn (neuroplastin)
- Afdn (afadin, adherens junction formation factor)
- Clec10a (C-type lectin domain family 10, member A)
- Cyp1a1 (cytochrome P450, family 1, subfamily a, polypeptide 1)
- Tet2 (tet methylcytosine dioxygenase 2)
- Fam163a (family with sequence similarity 163, member A)
- Keg1 (kidney expressed gene 1)
- Epas1 (endothelial PAS domain protein 1)
- Asah1 (N-acylsphingosine amidohydrolase 1)
- Afm (afamin)
- Slc40a1 (solute carrier family 40 (iron-regulated transporter), member 1)
- Gdf11 (growth differentiation factor 11)
- Bbs5 (Bardet-Biedl syndrome 5)
- Hmcn2 (hemicentin 2)
- Zfp536 (zinc finger protein 536)
